Organism: Homo sapiens
Source: Probes & Drugs

Targets (12):
- ALDH1A1 (aldehyde dehydrogenase 1 family member A1): biochemical pActivity 4.75
- MEN1 (menin 1): biochemical pActivity 5.0
- KMT2A (lysine methyltransferase 2A): biochemical pActivity 5.0
- NPSR1 (neuropeptide S receptor 1): biochemical pActivity 5.6
- MAPK1 (mitogen-activated protein kinase 1): biochemical pActivity 4.6
- S1PR1 (sphingosine-1-phosphate receptor 1): biochemical pActivity 5.26
- KDM4E (lysine demethylase 4E): biochemical pActivity 5.6
- ATM (ATM serine/threonine kinase): biochemical pActivity 4.55
- RORC (RAR related orphan receptor C): biochemical pActivity 4.95
- RXFP1 (relaxin family peptide receptor 1): biochemical pActivity 4.6
- MAPT (microtubule associated protein tau): biochemical pActivity 4.9
- GAA (alpha glucosidase): biochemical pActivity 4.8

Compound: WAY-600945
